TG(20:3n6/22:5(7Z,10Z,13Z,16Z,19Z)/18:3(9Z,12Z,15Z))
Homo sapiens, Harmonizome dataset HMDB Metabolites of Enzymes

Link: http://www.hmdb.ca/metabolites/HMDB53982
Set type: metabolite
Association: protein-metabolite associations by manual literature curation
Measurement: association by literature curation

Genes (34):
- APOA1 (apolipoprotein A1)
- APOA4 (apolipoprotein A4)
- APOA5 (apolipoprotein A5)
- APOB (apolipoprotein B)
- APOC3 (apolipoprotein C3)
- APOE (apolipoprotein E)
- CD36 (CD36 molecule (CD36 blood group))
- CEL (carboxyl ester lipase)
- CES1 (carboxylesterase 1)
- CETP (cholesteryl ester transfer protein)
- CPT1A (carnitine palmitoyltransferase 1A)
- CPT1B (carnitine palmitoyltransferase 1B)
- CPT2 (carnitine palmitoyltransferase 2)
- DGAT1 (diacylglycerol O-acyltransferase 1)
- DGAT2 (diacylglycerol O-acyltransferase 2)
- LIPA (lipase A, lysosomal acid type)
- LIPC (lipase C, hepatic type)
- LIPE (lipase E, hormone sensitive type)
- LIPF (lipase F, gastric type)
- LIPG (lipase G, endothelial type)
- LPL (lipoprotein lipase)
- MGLL (monoglyceride lipase)
- MOGAT1 (monoacylglycerol O-acyltransferase 1)
- MOGAT2 (monoacylglycerol O-acyltransferase 2)
- MOGAT3 (monoacylglycerol O-acyltransferase 3)
- MTTP (microsomal triglyceride transfer protein)
- P4HB (prolyl 4-hydroxylase subunit beta)
- PLB1 (phospholipase B1)
- PNLIP (pancreatic lipase)
- PNLIPRP1 (pancreatic lipase related protein 1)
- PNLIPRP2 (pancreatic lipase related protein 2 (gene/pseudogene))
- PNPLA3 (patatin like domain 3, 1-acylglycerol-3-phosphate O-acyltransferase)
- PNPLA4 (patatin like domain 4, phospholipase and triacylglycerol lipase)
- SLC27A1 (solute carrier family 27 member 1)
